bacterial meningitis
Homo sapiens, Rat Genome Database disease ontology annotations

A meningitis that has material basis in a bacterial infection.

Identifier: DOID:9470
Synonyms: bacterial meningitides
Parent terms: is a Central Nervous System Bacterial Infections; is a meningitis
Child terms with annotated genes: meningococcal meningitis (10); haemophilus meningitis (1); streptococcal meningitis (2); Pneumococcal Meningitis (24); Escherichia Coli Meningitis (3); Meningeal Tuberculosis (2)
Evidence codes: IAGP association of genotype and phenotype; IDA direct assay; IEP expression pattern; ISO sequence orthology

Genes annotated directly (12):
- ACHE (acetylcholinesterase (Yt blood group)): IEP PMID:21303225
- BCHE (butyrylcholinesterase): IEP PMID:21303225
- BDNF (brain derived neurotrophic factor): ISO PMID:16141791; ISO PMID:22683802
- CD46 (CD46 molecule): IEP PMID:16948860
- CHI3L1 (chitinase 3 like 1): severity, IEP PMID:11986266
- CRP (C-reactive protein): IEP PMID:6122844
- MMP9 (matrix metallopeptidase 9): IDA PMID:10430840
- NGF (nerve growth factor): ISO PMID:22683802
- NTRK2 (neurotrophic receptor tyrosine kinase 2): ISO PMID:16141791
- PARP1 (poly(ADP-ribose) polymerase 1): susceptibility, IAGP PMID:21651918
- S100B (S100 calcium binding protein B): IEP PMID:15105355
- TREM1 (triggering receptor expressed on myeloid cells 1): disease progression, IEP PMID:16786330

Further genes annotated to more specific terms (31):
ADAM17, AQP4, ATM, C9, CAMP, CFP, CXCL1, CYSLTR1, CYSLTR2, FCGR2A, IDO1, IL4R, IL6, IRAK4, LGALS3, LGALS9, LGALS9C, MARCO, MIR146A, MMP13, MMP2, NOD2, POLDIP2, RELA, SERPING1,
SLC11A1, TLR2, TLR4, TLR7, TLR9, TNF
